Organism: Rattus norvegicus
Source: Rat Genome Database disease ontology annotations
Evidence codes: ISO sequence orthology

Genes annotated directly (2):
- Ctnnb1 (catenin beta 1): ISO from ClinVar PMID:23033978
- Larp7 (La ribonucleoprotein 7, transcriptional regulator): ISO from OMIM; ISO from ClinVar PMID:17576681

Disease: Alazami Syndrome
A syndromic form of primordial dwarfism, a condition characterized by severe growth restriction that has its onset in utero, and results in short stature and undersize. ALAZS patients manifest severe intellectual disability and distinct facial features including malar hypoplasia, deep-set eyes, broad nose, short philtrum, and macrostomia. Some patients have non-specific and inconsistent skeletal findings, for example, scoliosis and mild epiphyseal changes in the proximal phalanges, but no frank dysplasia.
Identifier: DOID:9004307
Synonyms: ALAZS; facial dysmorphism, intellectual disability, and primordial dwarfism; LARP7-related disorders; microcephalic primordial dwarfism, Alazami type
Parent terms: is a isolated growth hormone deficiency; is a intellectual disability; is a syndrome; is a Craniofacial Abnormalities
